GNRH Release Impairment in Hypogonadotrophic Hypogonadism
Homo sapiens, Enrichr library Elsevier Pathway Collection

Set type: genes taking part in a curated pathway
Resource: http://www.transgene.ru/disease-pathways/

Genes (15):
GNA11, GNAQ, GNRH1, ITPR1, KISS1, KISS1R, PCSK1, TAC3, TACR3, TRPC1, TRPC3, TRPC4, TRPC5, TRPC6, TRPC7
